Infant-type hemispheric glioma NTRK-altered
Homo sapiens, Orphanet rare diseases and associated genes

Identifier: ORPHA:715694
Parent terms: is a Infant-type hemispheric glioma

Associated genes (3):
- NTRK2 (neurotrophic receptor tyrosine kinase 2): part of a fusion gene, PMID:36601394 PMID:31554817 PMID:35034013
- NTRK3 (neurotrophic receptor tyrosine kinase 3): part of a fusion gene, PMID:36601394 PMID:31554817 PMID:35034013
- NTRK1 (neurotrophic receptor tyrosine kinase 1): part of a fusion gene, PMID:36601394 PMID:31554817 PMID:35034013
